Disease: hyperprolactinemia
Species: Mus musculus
Database: Alliance of Genome Resources disease annotations
Description: An acquired metabolic disease that has material basis in the presence of abnormally-high levels of prolactin in the blood.
Identifier: DOID:12700
Synonyms: HPRL; Hyperprolactinaemia; hyperprolactinemias; Inappropriate Prolactin Secretion; Inappropriate Prolactin Secretion Syndrome; pregnancy-related A-G syndrome
Parent terms: is a acquired metabolic disease; is a hyperpituitarism
Evidence codes: IEA electronic annotation

Associated genes (14):
- Hsd3b1 (hydroxy-delta-5-steroid dehydrogenase, 3 beta- and steroid delta-isomerase 1): marker via orthology, IEA based on Hsd3b1 (Rno)
- Pgr (progesterone receptor): implicated via orthology, IEA based on PGR (Hsa)
- Hsd3b3 (hydroxy-delta-5-steroid dehydrogenase, 3 beta- and steroid delta-isomerase 3): marker via orthology, IEA based on Hsd3b2 (Rno)
- Th (tyrosine hydroxylase): marker via orthology, IEA based on Th (Rno)
- Srd5a1 (steroid 5 alpha-reductase 1): marker via orthology, IEA based on Srd5a1 (Rno)
- Slc6a3 (solute carrier family 6 (neurotransmitter transporter, dopamine), member 3): marker via orthology, IEA based on Slc6a3 (Rno)
- Hsd3b2 (hydroxy-delta-5-steroid dehydrogenase, 3 beta- and steroid delta-isomerase 2): marker via orthology, IEA based on Hsd3b2 (Rno)
- Abcc3 (ATP-binding cassette, sub-family C member 3): marker via orthology, IEA based on Abcc3 (Rno)
- Srd5a2 (steroid 5 alpha-reductase 2): marker via orthology, IEA based on Srd5a2 (Rno)
- Drd2 (dopamine receptor D2): marker via orthology, IEA based on Drd2 (Rno)
- Prlr (prolactin receptor): implicated via orthology, IEA based on PRLR (Hsa)
- Gdnf (glial cell line derived neurotrophic factor): implicated via orthology, IEA based on Gdnf (Rno)
- Prl (prolactin): marker via orthology, IEA based on Prl (Rno)
- Hsd3b6 (hydroxy-delta-5-steroid dehydrogenase, 3 beta- and steroid delta-isomerase 6): marker via orthology, IEA based on Hsd3b2 (Rno)
